# TG(20:0/20:4(8Z,11Z,14Z,17Z)/20:3n6)

Organism: Homo sapiens
Source: Harmonizome dataset HMDB Metabolites of Enzymes
Set type: metabolite
Association: protein-metabolite associations by manual literature curation
Measurement: association by literature curation

Genes (34):
APOA1 APOA4 APOA5 APOB APOC3 APOE CD36 CEL CES1 CETP CPT1A CPT1B CPT2 DGAT1 DGAT2 LIPA LIPC LIPE LIPF LIPG LPL MGLL MOGAT1 MOGAT2 MOGAT3
MTTP P4HB PLB1 PNLIP PNLIPRP1 PNLIPRP2 PNPLA3 PNPLA4 SLC27A1

Link: http://www.hmdb.ca/metabolites/HMDB46141
